# leukocoria

Organism: Rattus norvegicus
Source: Rat Genome Database disease ontology annotations
Evidence codes: ISO sequence orthology

Genes annotated directly (3):
- Itpr1 (inositol 1,4,5-trisphosphate receptor, type 1): ISO from ClinVar PMID:12824425
- Tbck (TBC1 domain containing kinase): ISO from ClinVar PMID:25741868
- Rb1 (RB transcriptional corepressor 1): ISO from ClinVar PMID:25741868

Identifier: DOID:11772
Synonyms: leucocoria
Parent terms: is a eye degenerative disease
